Regulator: Cry1 (cryptochrome circadian regulator 1)
Species: Mus musculus
Database: RegNetwork

Targets (29):
- Bhlhe41 (basic helix-loop-helix family, member e41)
- Bmal1 (basic helix-loop-helix ARNT like 1)
- Clock (clock circadian regulator)
- Cry2 (cryptochrome circadian regulator 2)
- Csnk1e (casein kinase 1, epsilon)
- Ezh2 (enhancer of zeste 2 polycomb repressive complex 2 subunit)
- Fbxl3 (F-box and leucine-rich repeat protein 3)
- Hdac1 (histone deacetylase 1)
- Hdac2 (histone deacetylase 2)
- Metap2 (methionine aminopeptidase 2)
- Mybbp1a (MYB binding protein (P160) 1a)
- Npas2 (neuronal PAS domain protein 2)
- Nr1d1 (nuclear receptor subfamily 1, group D, member 1)
- Nr1d2 (nuclear receptor subfamily 1, group D, member 2)
- Per1 (period circadian clock 1)
- Per2 (period circadian clock 2)
- Per3 (period circadian clock 3)
- Prkaa1 (protein kinase, AMP-activated, alpha 1 catalytic subunit)
- Prkaa2 (protein kinase, AMP-activated, alpha 2 catalytic subunit)
- Prkab1 (protein kinase, AMP-activated, beta 1 non-catalytic subunit)
- Prkab2 (protein kinase, AMP-activated, beta 2 non-catalytic subunit)
- Prkag1 (protein kinase, AMP-activated, gamma 1 non-catalytic subunit)
- Prkag2 (protein kinase, AMP-activated, gamma 2 non-catalytic subunit)
- Prkag3 (protein kinase, AMP-activated, gamma 3 non-catalytic subunit)
- Rorc (RAR-related orphan receptor gamma)
- Sin3b (transcriptional regulator, SIN3B (yeast))
- Timeless (timeless circadian clock 1)
- Ubc (ubiquitin C)
- Usp2 (ubiquitin specific peptidase 2)
